Organism: Homo sapiens
Source: Orphanet rare diseases and associated genes

Associated genes (1):
- SLC25A20 (solute carrier family 25 member 20): disease-causing germline mutation(s)

Disease: Carnitine-acylcarnitine translocase deficiency
Carnitine-acylcarnitine translocase (CACT) deficiency is a life-threatening, inherited disorder of fatty acid oxidation which usually presents in the neonatal period with severe hypoketotic hypoglycemia, hyperammonemia, cardiomyopathy and/or arrhythmia, hepatic dysfunction, skeletal muscle weakness, and encephalopathy.
Identifier: ORPHA:159
Parent terms: is a Fatty acid oxidation and ketogenesis disorder with hypertrophic cardiomyopathy; is a Disorder of carnitine cycle and carnitine transport; is a Rare syndromic intellectual disability without multiple congenital anomalies/dysmorphic syndrome
